Set: IL24
Species: Homo sapiens
Database: Harmonizome dataset Pathway Commons Protein-Protein Interactions
Description: interleukin 24. This gene encodes a member of the IL10 family of cytokines. It was identified as a gene induced during terminal differentiation in melanoma cells. The protein encoded by this gene can induce apoptosis selectively in various cancer cells. Overexpression of this gene leads to elevated expression of several GADD family genes, which correlates with the induction of apoptosis. The phosphorylation of mitogen-activated protein kinase 14 (MAPK7/P38), and heat shock 27kDa protein 1 (HSPB2/HSP27) are found to be induced by this gene in melanoma cells, but not in normal immortal melanocytes. Alternatively spliced transcript variants encoding distinct isoforms have been reported. [provided by RefSeq, Jul 2008] (NCBI Entrez Gene Database, 11009)
Link: http://www.ncbi.nlm.nih.gov/gene/11009
Set type: interacting protein
Association: protein-protein associations from low-throughput or high-throughput protein-protein interaction data
Measurement: association by data aggregation

Genes (6):
CCR5, CLU, DCD, IL20RA, RARG, UBC
